# cytotoxic T cell pyroptotic cell death

Organism: Rattus norvegicus
Source: Gene Ontology annotations
Aspect: biological process
Evidence codes: IEA electronic annotation; ISO sequence orthology

A pyroptotic cell death process that occurs in a cytotoxic T cell.

Genes annotated directly (1):
- Gzma (granzyme A): involved in, IEA; ISO

Identifier: GO:1902483
Parent terms: is a pyroptotic cell death
